Organism: Rattus norvegicus
Source: miEAA, MNDR mature

microRNAs (5):
- rno-miR-10b-5p
- rno-miR-148b-3p
- rno-miR-203a-3p
- rno-miR-362-3p
- rno-miR-503-5p

microRNA set: Intracranial hemorrhage hypertensive
